# RecQ family helicase-topoisomerase III complex

Organism: Schizosaccharomyces pombe
Source: Gene Ontology annotations
Aspect: cellular component
Evidence codes: IBA biological aspect of ancestor; IDA direct assay; IEA electronic annotation; NAS non-traceable author statement

A complex containing a RecQ family helicase and a topoisomerase III homologue (a member of the topoisomerase type IA subfamily); may also include one or more additional proteins; conserved from E. coli to human.

Genes annotated directly (3):
- rmi1 (RecQ mediated genome instability protein Rmi1): part of, NAS PMID:15702347; IDA PMID:15889139
- rqh1 (RecQ type DNA helicase Rqh1): part of, IDA PMID:12724426; NAS PMID:15702347; IEA
- top3 (DNA topoisomerase III): part of, IDA PMID:12724426; NAS PMID:15702347; IBA; IEA

Identifier: GO:0031422
Synonyms: RecQ helicase-Topo III complex
Parent terms: is a DNA helicase complex; part of chromosome
